Curated Gene Ontology annotations of one organism
Evidence codes: ISS sequence or structural similarity

periplasmic space (cellular component, GO:0042597)
- Q56797 (Copper resistance protein C): located in, ISS

Organism: Xanthomonas arboricola pv. juglandis
